developmental and epileptic encephalopathy 89
Homo sapiens, Alliance of Genome Resources disease annotations

A developmental and epileptic encephalopathy characterized by onset in the first days or months of life of seizures, profound global developmental delay with impaired intellectual development, absent speech, axial hypotonia, and spastic quadriparesis that has material basis in homozygous or compound heterozygous mutation in the GAD1 gene on chromosome 2q31.1.

Identifier: DOID:0112223
Synonyms: DEE89; early infantile epileptic encephalopathy 89
Parent terms: is a early infantile epileptic encephalopathy; is a autosomal recessive disease; is a developmental and epileptic encephalopathy
Evidence codes: IAGP association of genotype and phenotype

Associated genes (1):
- GAD1 (glutamate decarboxylase 1): implicated, IAGP
